# JUN (Jun proto-oncogene, AP-1 transcription factor subunit)

Organism: Homo sapiens
Source: ChEA3 tissue library, brain
Content: genes co-expressed with the factor in samples of this tissue

Co-expressed genes (300):
JUNB, GNB2, GNAI2, HSPA1A, MCL1, EEF2, PRKCSH, FSCN1, TTYH3, TMEM259, ZFP36, VEGFA, AKT1, ARHGDIA, KHSRP, LAMP1, RHOB, ATXN2L, P4HB, AGRN, SEC61A1, U2AF2, MAZ, TMEM132A, PPDPF,
THBD, PLXNB2, HNRNPUL1, SEPTIN9, DDR1, SCRIB, CHPF, HLA-C, NUCB1, KLF6, GANAB, GADD45B, PRRC2A, BAG6, FAM20C, IGFBP2, ERF, FBRS, TNRC18, GALNT2, SDF4, MGAT4B, CNOT12, RAB5C, SF3A2,
H1-10, GPC1, KLF2, CALR, ARHGAP33, TRIM28, ITM2A, TUBB2B, LLGL1, PKN1, IGFBP7, TMED9, HLA-A, TMSB10, SELENON, CIRBP, JUND, FOXA2, DMPK, INPPL1, SOCS3, CFL1, SCAF1, ACTN4, IER2,
FKBP10, TIMP2, B4GALNT4, SDC3, STRN4, CSPG4, EFEMP2, MYO9B, CADM4, DDIT4, YKT6, LASP1, ZMIZ2, EIF4G1, FOSB, ZYX, APC2, CD81, ARFGAP1, ZNF316, CIC, HSPB1, DBN1, SF1, PLCG1,
CEBPD, GATA2, DOT1L, H1-0, LMF2, HNRNPK, TSSK5P, EMC10, SBNO2, FADS2, MT-ATP8, ADGRG1, CCN1, SCARF2, HLA-B, RALY, CD151, DUSP1, INTS1, SBF1, ZFAND3, RNF40, ATF3, CSNK1D, NFE2L1,
SNRNP70, SLC38A10, CSNK1E, PTMS, MTA2, PPP6R1, VIM, NLGN2, LAPTM5, RHOC, OBSL1, MRC2, DNAJB1, ANAPC2, APLN, LTBP3, LAMB2, CHPF2, FASN, GNB1, PDIA3, MMP14, CD99, NDST1, TNFRSF12A,
MSN, PTPN23, PPP1R18, CENPB, TLN1, NKX1-1, SLC75A1, SRGN, KDM5C, GNAS, BTBD2, ITGA7, MGAT1, RAB11B, ATN1, ZNF865, MARCKSL1, RAI1, PLEC, GPSM1, CLIP2, SLC4A2, FURIN, BCAR1, RAPGEF1,
CDH24, HSPA1B, ACADVL, SURF4, SLC39A7, MIDN, COL4A2, MIB2, HMOX1, MT2A, BSG, NELFB, NDOR1, ZNF519P1, KDM6B, LTBP4, LRRC4B, TRIM47, CACNG7, CTSD, ANO8, PIEZO1, CYB5R3, HNRNPL, MAP2K2,
PTTG1IP, YBX1, FTH1, DAG1, NES, NACC1, PSMD3, GPC2, COL18A1, EIF4A1, TAOK2, GNA12, EIF4H, RHOT2, UPF1, C1QC, POLR2A, NIBAN2, LRP1, SPPL2B, TGFB1, PCDHGC3, RGS1, PRR12, SZRD1,
PLXNB1, LAMA5, C1QB, MLLT1, CYBA, B2M, RUSF1, TPM4, SREBF2, ARVCF, MXRA8, CCAR2, AHDC1, CITED2, PSAP, DAPK3, HLA-DRB1, USF2, WIZ, FZR1, SRRM2, GPR107, CD74, GRN, HLA-E,
PER1, RAVER1, BRD2, ZC3H7B, LEMD2, ECE1, CACNG4, DNM2, AP3D1, PLXNA1, NR2F1, RRBP1, CTDNEP1, NOTCH3, GRAMD1A, CLIC4, SGTA, RIC8A, CELF3, LRP10, MAST2, ZMIZ1, HDGF, GBP2, MAN2B1,
CTSZ, ABHD17A, NCOR2, ACAP3, RAB11FIP3, TBX2, CLPTM1, TIMP1, WDR6, SLC12A4, WDR82, HDAC10, MOGS, SERPINA3, FBXL19, APH1A, CD276, DCHS1, PTBP1, ZNF512B, SSBP4, LENG8, SEMA6C, NOTCH1, DLST
